# Bfa1-Bub2 complex

Organism: Homo sapiens
Source: Enrichr library Jensen COMPARTMENTS
Set type: proteins located in a subcellular compartment
Resource: http://compartments.jensenlab.org/

Genes (11):
- ATR (ATR checkpoint kinase)
- CD248 (CD248 molecule)
- CDC14A (cell division cycle 14A)
- CDC20 (cell division cycle 20)
- CDC42 (cell division cycle 42)
- CDK1 (cyclin dependent kinase 1)
- CHEK1 (checkpoint kinase 1)
- CHEK2 (checkpoint kinase 2)
- MSMB (microseminoprotein beta)
- PLK1 (polo like kinase 1)
- TPK1 (thiamin pyrophosphokinase 1)
